decreased cell population growth at high temperature (part 2 of 2)
Schizosaccharomyces pombe, PomBase single-locus phenotype annotations

A cell population phenotype in which the growth of a population of cells is decreased relative to normal in the vegetative growth phase of the life cycle at high temperatures.

Identifier: FYPO:0000082
Synonyms: decreased vegetative cell population growth at high temperature; reduced growth at high temperature
Parent terms: is a decreased vegetative cell population growth
Child terms with annotated genes: sensitive to heat shock (17)

Genes whose perturbation gives this phenotype, continued:
- npp106: npp106delta (deletion, cell growth assay) PMID:24637836
- nse1: nse1-1 (unknown, Not assayed or wild type, cell growth assay) PMID:12966087; nse1-deltaRING (partial_amino_acid_deletion, Not assayed or wild type, cell growth assay) PMID:18667531; nse1-C197A (amino_acid_mutation, Not assayed or wild type, cell growth assay) PMID:18667531; 1 more
- nse2: nse2-1 (unknown, Not assayed or wild type, cell growth assay) PMID:12966087
- nts1: nts1delta (deletion, cell growth assay) PMID:37787768
- nuc2: nuc2-663 (amino_acid_mutation, Not assayed or wild type, cell growth assay) PMID:2297790
- nup189: nup189n-GFP (fusion_or_chimera, Not assayed or wild type, cell growth assay) PMID:24637836
- nup211: nup211-Cdelta129 (partial_amino_acid_deletion, Not assayed or wild type, cell growth assay) PMID:41974504; nup211-Cdelta584 (partial_amino_acid_deletion, Not assayed or wild type, cell growth assay) PMID:41974504; nup211-Cdelta321 (partial_amino_acid_deletion, Not assayed or wild type, cell growth assay) PMID:41974504; 6 more
- nup60: nup60delta (deletion, cell growth assay) PMID:37787768
- nup85 (nucleoporin Nup85): ptr5-1 (amino_acid_mutation, cell growth assay) PMID:22240020
- och1: och1delta (deletion, cell growth assay) PMID:27168121
- oct1: oct1delta (deletion, cell growth assay) PMID:37787768
- oga1: oga1+ (wild_type, Overexpression, cell growth assay) PMID:23640107
- ogm1: ogm1delta (deletion, cell growth assay) PMID:15809069
- ogm4: ogm4delta (deletion, cell growth assay) PMID:37787768; ogm4delta (deletion, cell growth assay) PMID:15809069
- omh3: omh3delta (deletion, cell growth assay) PMID:19054127
- omh6: omh6delta (deletion, cell growth assay) PMID:37787768; omh6delta (deletion, cell growth assay) PMID:19054127
- orb6 (serine/threonine protein kinase Orb6): orb6-as2 (amino_acid_mutation, microscopy) PMID:19646873
- pab1: pab1::ura4+ (disruption, Not assayed or wild type, cell growth assay) PMID:9078365; pab1-4 (unknown, Not assayed or wild type, cell growth assay) PMID:20876564
- pac1: pac1-T289 (partial_amino_acid_deletion, Not assayed or wild type, cell growth assay) PMID:7616961; pac1-G178S (amino_acid_mutation, Overexpression, cell growth assay) PMID:7616961; pac1-A346V,A347V (amino_acid_mutation, Overexpression, cell growth assay) PMID:7616961; 8 more
- pac3: pac3delta (deletion, cell growth assay) PMID:37787768
- pac4: pac4delta (deletion, cell growth assay) PMID:37787768
- pal1: pal1delta (deletion, cell growth assay) PMID:25720772
- pck1: pck1delta (deletion, cell growth assay) PMID:15821139
- pck2: pck2delta (deletion, cell growth assay) PMID:37787768; pck2delta (deletion, cell growth assay) PMID:15821139
- pcp1: pcp1-18 (amino_acid_mutation, Not assayed or wild type, cell growth assay) PMID:38985524; pcp1-14 (amino_acid_mutation, Not assayed or wild type, cell growth assay) PMID:24937146; pcp1-14 (amino_acid_mutation, Not assayed or wild type, cell growth assay) PMID:38985524; 1 more
- pef1: pef1delta (deletion, cell growth assay) PMID:15821139
- pek1: pek1delta (deletion, cell growth assay) PMID:37787768
- pfa5 (palmitoyltransferase Pfa5): pfa5delta (deletion, cell growth assay) PMID:37787768
- pfd5: pfd5delta (deletion, cell growth assay) PMID:37787768
- pfl8: pfl8delta (deletion, cell growth assay) PMID:37787768
- pgl1: pgl1delta (deletion, cell growth assay) PMID:37787768
- pha2: pha2delta (deletion, cell growth assay) PMID:37787768
- pho7: pho7-R323A-TAP (amino_acid_mutation, Not assayed or wild type, cell growth assay) PMID:30212894; pho7-delta272-738 (partial_amino_acid_deletion, Not assayed or wild type, cell growth assay) PMID:28811350; pho7-delta184-738 (partial_amino_acid_deletion, Not assayed or wild type, cell growth assay) PMID:28811350; 8 more
- phx1: phx1delta (deletion, cell growth assay) PMID:22646093
- pik3 (phosphatidylinositol 3-kinase Pik3): pik3::ura4 (disruption, Not assayed or wild type, cell growth assay) PMID:7772832; pik3delta (deletion, cell growth assay) PMID:31941401; pik3delta (deletion, cell growth assay) PMID:8719881
- pim1: pim1-46 (unknown, cell growth assay) PMID:21324894
- pkd2: pkd2-B42 (amino_acid_deletion_and_mutation, Not assayed or wild type, cell growth assay) PMID:35099006
- plc1: plc1delta (deletion, cell growth assay) PMID:9191269
- plo1: plo1-ts2 (amino_acid_mutation, Not assayed or wild type, cell growth assay) PMID:40161431; plo1-ts35 (unknown, Not assayed or wild type, cell growth assay) PMID:40161431; plo1-ts35 (unknown, Not assayed or wild type, cell growth assay) PMID:41354344; 1 more
- pmh1: pmh1-26 (amino_acid_mutation, Not assayed or wild type, cell growth assay) PMID:15829570
- pmk1: pmk1delta (deletion, cell growth assay) PMID:37787768; pmk1delta (deletion, cell growth assay) PMID:15821139
- pmr1: cps5-138 (partial_amino_acid_deletion, Not assayed or wild type, cell growth assay) PMID:15470240
- pmt3: pmt3delta (deletion, cell growth assay) PMID:10567589
- png1: png1delta (deletion, cell growth assay) PMID:37787768
- pnk1: pnk1delta (deletion, cell growth assay) PMID:37787768
- pob3: pob3delta (deletion, cell growth assay) PMID:17614284
- pof12: pof12delta (deletion, cell growth assay) PMID:37787768
- ppc89: ppc89-3 (amino_acid_mutation, Not assayed or wild type, cell growth assay) PMID:39471327; ppc89-L756P,I770V (amino_acid_mutation, Not assayed or wild type, cell growth assay) PMID:39471327; ppc89-4 (amino_acid_mutation, Not assayed or wild type, cell growth assay) PMID:39471327; 2 more
- ppk11: ppk11delta (deletion, cell growth assay) PMID:15821139; ppk11delta (deletion, cell growth assay) PMID:20826805
- ppk18: ppk18delta (deletion, cell growth assay) PMID:37787768
- ppk26: pan302delta (deletion, cell growth assay) PMID:15821139
- ppk38 (Ark1/Prk1 family protein kinase Ppk38): ppk38delta (deletion, cell growth assay) PMID:15821139
- ppr3: ppr3delta (deletion, cell growth assay) PMID:37787768; ppr3delta (deletion, cell growth assay) PMID:21727087
- pre9: pre9delta (deletion, cell growth assay) PMID:37787768
- pro1: pro1delta (deletion, cell growth assay) PMID:37787768
- prp1 (U4/U6-U5 snRNP complex subunit Prp1): prp1-4 (amino_acid_mutation, Not assayed or wild type, cell growth assay) PMID:9003295
- prp10: prp10-1 (amino_acid_mutation, Not assayed or wild type, cell growth assay) PMID:9003295
- prp12: prp12-1 (nucleotide_mutation, Not assayed or wild type, cell growth assay) PMID:9003295
- prp16: prp16-F528S (amino_acid_mutation, Not assayed or wild type, cell growth assay) PMID:30810475; prp16-F528H (amino_acid_mutation, Not assayed or wild type, cell growth assay) PMID:30810475
- prp2: prp2-2 (amino_acid_mutation, Not assayed or wild type, cell growth assay) PMID:9003295; prp2-C387Y (amino_acid_mutation, Not assayed or wild type, cell growth assay) PMID:9003295
- prp31: prp31-E1 (unknown, Not assayed or wild type, cell growth assay) PMID:10871341
- prp4: prp4-73 (amino_acid_mutation, Not assayed or wild type, cell growth assay) PMID:9102632
- prw1: prw1delta (deletion, cell growth assay) PMID:12773392
- psg1 (protein psg1): psg1delta (deletion, cell growth assay) PMID:37787768
- pss1: pss1delta (deletion, cell growth assay) PMID:9524252
- pst2: pst2delta (deletion, cell growth assay) PMID:12773392; pst2delta (deletion, cell growth assay) PMID:23028377
- psu1: psu1-1 (amino_acid_mutation, Not assayed or wild type, cell growth assay) PMID:38633868
- pub1: pub1delta (deletion, cell growth assay) PMID:24454826
- pyp2: pyp2-LF (partial_amino_acid_deletion, Overexpression, cell growth assay) PMID:23690545; pyp2-S234A,T279A (amino_acid_mutation, Knockdown, cell growth assay) PMID:23690545
- rad24: rad24-E185V (amino_acid_mutation, Not assayed or wild type, cell growth assay) PMID:38269097; rad24delta (deletion, cell growth assay) PMID:38269097
- rad31: rad31delta (deletion, cell growth assay) PMID:37787768
- rad50: rad50delta (deletion, cell growth assay) PMID:37787768
- rae1: GFP-rae1 (fusion_or_chimera, Not assayed or wild type, cell growth assay) PMID:24637836
- raf1: raf1-F626A,F629A (amino_acid_mutation, Not assayed or wild type, cell growth assay) PMID:24449894; raf1-Y450A (amino_acid_mutation, Not assayed or wild type, cell growth assay) PMID:24449894; raf1-deltaCTail (partial_amino_acid_deletion, Not assayed or wild type, cell growth assay) PMID:24449894; 17 more
- rbd2: rbd2delta (deletion, cell growth assay) PMID:37787768
- red1 (protein Red1): red1delta (deletion, cell growth assay) PMID:23980030; red1delta (deletion, cell growth assay) PMID:29424342
- red5: red5deltaC332-376 (partial_amino_acid_deletion, Not assayed or wild type, cell growth assay) PMID:23658229
- rex1: rex1delta (deletion, cell growth assay) PMID:37787768
- rfc1: rfc1-54 (amino_acid_insertion, Not assayed or wild type, cell growth assay) PMID:16040599
- rfc3: rfc3-1 (amino_acid_mutation, Not assayed or wild type, cell growth assay) PMID:26368543
- rga7: rga7delta (deletion, cell growth assay) PMID:25977474
- rgp1: rgp1delta (deletion, cell growth assay) PMID:37787768
- rhn1: rhn1delta (deletion, cell growth assay) PMID:37787768; rhn1delta (deletion, cell growth assay) PMID:33010152; rhn1delta (deletion, cell growth assay) PMID:23980030; 3 more
- ric1: ric1delta (deletion, cell growth assay) PMID:37787768
- rmp1: rmp1-KA18 (amino_acid_mutation, Not assayed or wild type, cell growth assay) PMID:25401760
- rng2: rng2-D5 (amino_acid_mutation, Not assayed or wild type, cell growth assay) PMID:25977474
- rox3: rox3delta (deletion, cell growth assay) PMID:23050226
- rpa12: rpa12delta (deletion, cell growth assay) PMID:37787768
- rpb1: rpb1-S2A(r5-r29) (amino_acid_mutation, Not assayed or wild type, cell growth assay) PMID:22771993; rpb1-CTD-S2A(r5-r29)S7A(r5-r29) (amino_acid_mutation, Not assayed or wild type, cell growth assay) PMID:22771993; rpb1-CTD-S2A (amino_acid_mutation, Not assayed or wild type, cell growth assay) PMID:20605454
- rpb9: rpb9-75-113 (partial_amino_acid_deletion, Not assayed or wild type, cell growth assay) PMID:33775921; rpb9-1-32 (partial_amino_acid_deletion, Not assayed or wild type, cell growth assay) PMID:33775921; rpb9delta (deletion, cell growth assay) PMID:33775921; 1 more
- rpl15: rpl15delta (deletion, cell growth assay) PMID:37787768
- rpl2002: rpl2002delta (deletion, cell growth assay) PMID:37787768
- rpl2402: rpl2402delta (deletion, cell growth assay) PMID:37787768
- rpl3202: rpl3202delta (deletion, cell growth assay) PMID:37787768
- rpl39: rpl39delta (deletion, cell growth assay) PMID:37787768
- rpl4301: rpl4301delta (deletion, cell growth assay) PMID:37787768
- rpl502: rpl502delta (deletion, cell growth assay) PMID:37787768
- rpl901: rpl901delta (deletion, cell growth assay) PMID:37787768
- rpm1: rpm1delta (deletion, cell growth assay) PMID:37787768
- rpm2: rpm2delta (deletion, cell growth assay) PMID:18304578
- rps002: rps002delta (deletion, cell growth assay) PMID:37787768
- rps1101: rps1101delta (deletion, cell growth assay) PMID:37787768
- rps1501: rps1501delta (deletion, cell growth assay) PMID:37787768
- rps1502: rps1502delta (deletion, cell growth assay) PMID:37787768
- rps1602: rps1602delta (deletion, cell growth assay) PMID:37787768
- rps1701: rps1701delta (deletion, cell growth assay) PMID:37787768
- rps3002 (40S ribosomal protein eS30): rps3002delta (deletion, cell growth assay) PMID:37787768
- rps602: rps602delta (deletion, cell growth assay) PMID:37787768
- rpt2: mts2-1 (unknown, cell growth assay) PMID:21324894; mts2-1 (unknown, Not assayed or wild type, cell growth assay) PMID:24497846
- rpt3: rpt3-1 (partial_amino_acid_deletion, Not assayed or wild type, cell growth assay) PMID:24710126
- rrp6: rrp6-ts32 (unknown, Not assayed or wild type, cell growth assay) PMID:29424342
- rsc1 (RSC complex bromodomain subunit Rsc1): rsc1delta (deletion, cell growth assay) PMID:18622392
- rsc4 (RSC complex bromodomain subunit Rsc4): rsc4delta (deletion, cell growth assay) PMID:7565614
- rsv1: rsv1delta (deletion, cell growth assay) PMID:28342076
- ryh1: ryh1delta (deletion, cell growth assay) PMID:37787768
- saf5: saf5delta (deletion, cell growth assay) PMID:24298023
- sal3: sal3delta (deletion, cell growth assay) PMID:37787768
- sam1: sam1-1 (amino_acid_mutation, Not assayed or wild type, cell growth assay) PMID:30240645; sam1-5 (amino_acid_mutation, Not assayed or wild type, cell growth assay) PMID:30240645; sam1-2 (amino_acid_mutation, Not assayed or wild type, cell growth assay) PMID:30240645; 2 more
- sck1: sck1-K331A (amino_acid_mutation, Not assayed or wild type, cell growth assay) PMID:38269097
- scm3: scm3-S55P (amino_acid_mutation, Not assayed or wild type, cell growth assay) PMID:35970865; scm3-19 (amino_acid_mutation, Not assayed or wild type, cell growth assay) PMID:19217403; scm3-6 (amino_acid_mutation, Not assayed or wild type, cell growth assay) PMID:19217403
- sde2: sde2delta (deletion, cell growth assay) PMID:37787768
- sdg1: sdg1delta (deletion, cell growth assay) PMID:37787768
- seb1: seb1-1 (nucleotide_mutation, Not assayed or wild type, cell growth assay) PMID:34389684
- set1 (histone H3-K4 methyltransferase Set1): set1delta (deletion, cell growth assay) PMID:12193658; set1-delta-RRM-motif (unknown, Not assayed or wild type, cell growth assay) PMID:12193658
- sfh1: sfh1-7 (amino_acid_mutation, Not assayed or wild type, cell growth assay) PMID:30155942; sfh1-13 (amino_acid_mutation, Not assayed or wild type, cell growth assay) PMID:30155942; sfh1-12 (amino_acid_mutation, Not assayed or wild type, cell growth assay) PMID:30155942
- sft1: sft1delta (deletion, cell growth assay) PMID:37787768
- sgf29: sgf29delta (deletion, cell growth assay) PMID:21642955
- shf1: shf1delta (deletion, cell growth assay) PMID:38718864
- sid1: sid1-239 (amino_acid_mutation, Not assayed or wild type, cell growth assay) PMID:23297348; sid1-239 (amino_acid_mutation, Not assayed or wild type, cell growth assay) PMID:20876564; sid1-L2 (amino_acid_mutation, Not assayed or wild type, cell growth assay) PMID:38989013; 2 more
- sid2: sid2-250 (amino_acid_mutation, Not assayed or wild type, cell growth assay) PMID:20876564; sid2-250 (amino_acid_mutation, Not assayed or wild type, cell growth assay) PMID:31116668; sid2-250 (amino_acid_mutation, Not assayed or wild type, cell growth assay) PMID:12354095; 1 more
- sid4: sid4-SA1 (amino_acid_mutation, Not assayed or wild type, cell growth assay) PMID:40027523; sid4-459 (partial_nucleotide_deletion, Not assayed or wild type, cell growth assay) PMID:40027523
- sin1: sin1delta (deletion, cell growth assay) PMID:18235227; sin1delta (deletion, cell growth assay) PMID:19417002
- ski2: ski2delta (deletion, cell growth assay) PMID:37787768
- ski3: ski3delta (deletion, cell growth assay) PMID:37787768
- skp1: skp1-A7 (amino_acid_mutation, Not assayed or wild type, cell growth assay) PMID:22292001
- slm9 (histone H3.3-H4 chaperone, HIR complex WD repeat subunit Hip2): slm9delta (deletion, cell growth assay) PMID:20976105
- smc5: smc5-Y612G (amino_acid_mutation, Not assayed or wild type, cell growth assay) PMID:28134253; smc5-R609E,R615E (amino_acid_mutation, Not assayed or wild type, cell growth assay) PMID:28134253
- snf21: snf21-1 (amino_acid_mutation, Not assayed or wild type, cell growth assay) PMID:19168987; snf21-4 (amino_acid_mutation, Not assayed or wild type, cell growth assay) PMID:19168987
- snu1: snu1-U3C (nucleotide_mutation, Not assayed or wild type, cell growth assay) PMID:8665408; snu1-A1C (nucleotide_mutation, Not assayed or wild type, cell growth assay) PMID:8665408; snu1-A1G (nucleotide_mutation, Not assayed or wild type, cell growth assay) PMID:8665408
- snu4: prp13-1 (nucleotide_mutation, Not assayed or wild type, cell growth assay) PMID:9003295
- sod2 (manganese superoxide dismutase): sod2delta (deletion, cell growth assay) PMID:11350071
- sog2: sog2-delta1 (partial_amino_acid_deletion, Not assayed or wild type, cell growth assay) PMID:23649273
- spc1: spc1delta (deletion, cell growth assay) PMID:37787768
- spc2: spc2delta (deletion, cell growth assay) PMID:37787768
- spc7: spc7-GFP (fusion_or_chimera, Not assayed or wild type, cell growth assay) PMID:34849791; spc7-23 (nucleotide_mutation, Not assayed or wild type, cell growth assay) PMID:24497846
- spg1: spg1-C6 (amino_acid_mutation, Not assayed or wild type, cell growth assay) PMID:38938413; spg1-B9 (amino_acid_mutation, Not assayed or wild type, cell growth assay) PMID:38938413; spg1-106 (amino_acid_mutation, Not assayed or wild type, cell growth assay) PMID:38938413; 6 more
- spo9: spo9delta (deletion, cell growth assay) PMID:37787768; spo9delta (deletion, cell growth assay) PMID:23145048
- SPOM_SPAC186.07C (hydroxyacid dehydrogenase): SPAC186.07cdelta (deletion, cell growth assay) PMID:37787768
- SPOM_SPAC2H10.01: SPAC2H10.01delta (deletion, cell growth assay) PMID:37787768
- SPOM_SPBC1861.05: SPBC1861.05delta (deletion, cell growth assay) PMID:37787768
- SPOM_SPBC23G7.10C: SPBC23G7.10cdelta (deletion, cell growth assay) PMID:37787768
- SPOM_SPBC557.02C: SPBC557.02cdelta (deletion, cell growth assay) PMID:37787768
- SPOM_SPCC4B3.13: SPCC4B3.13delta (deletion, cell growth assay) PMID:37787768
- SPOM_SPCC594.04C: SPCC594.04cdelta (deletion, cell growth assay) PMID:37787768
- SPOM_SPCC825.01: SPCC825.01delta (deletion, cell growth assay) PMID:37787768
- spt20: spt20delta (deletion, cell growth assay) PMID:21642955
- spt3: spt3delta (deletion, cell growth assay) PMID:21642955
- spt4: spt4delta (deletion, cell growth assay) PMID:19460865; spt4-C12A (amino_acid_mutation, Not assayed or wild type, cell growth assay) PMID:19460865; spt4-C15A (amino_acid_mutation, Not assayed or wild type, cell growth assay) PMID:19460865
- spt6: spt6delta (deletion, cell growth assay) PMID:21844224
- spt7: spt7delta (deletion, cell growth assay) PMID:21642955
- spt8: spt8delta (deletion, cell growth assay) PMID:21642955
- srb11: srb11delta (deletion, cell growth assay) PMID:37787768
- srp54: srp54-K428A,K429A (amino_acid_mutation, Not assayed or wild type, cell growth assay) PMID:10079327; srp54-E277A,H278A (amino_acid_mutation, Not assayed or wild type, cell growth assay) PMID:10079327; srp54-R401A (amino_acid_mutation, Not assayed or wild type, cell growth assay) PMID:10079327; 1 more
- srp7: srp7-TS-point (nucleotide_mutation, Not assayed or wild type, cell growth assay) PMID:8041618
- ssn6: ssn6delta (deletion, cell growth assay) PMID:37787768
- ssp1: ssp1-404 (partial_amino_acid_deletion, Not assayed or wild type, cell growth assay) PMID:19371376; ssp1-412 (amino_acid_mutation, Not assayed or wild type, cell growth assay) PMID:19371376; ssp1-617 (partial_amino_acid_deletion, Not assayed or wild type, cell growth assay) PMID:19371376; 6 more
- ssp2: ssp2-T189A (amino_acid_mutation, Overexpression, cell growth assay) PMID:27604537; ssp2delta (deletion, cell growth assay) PMID:15821139; ssp2delta (deletion, cell growth assay) PMID:22140232; 1 more
- ste20: ste20delta (deletion, cell growth assay) PMID:18235227; ste20delta (deletion, cell growth assay) PMID:19417002
- stn1: stn1-226 (amino_acid_mutation, Not assayed or wild type, cell growth assay) PMID:29774234
- sty1: sty1delta (deletion, cell growth assay) PMID:15821139; sty1delta (deletion, cell growth assay) PMID:16603158; sty1delta (deletion, cell growth assay) PMID:12715160; 1 more
- sum1: sum1-ts (fusion_or_chimera, Not assayed or wild type, cell growth assay) PMID:12006658
- sur2: sur2delta (deletion, cell growth assay) PMID:37787768
- tan1: tan1delta (deletion, cell growth assay) PMID:38295128
- tbc1 (tubulin specific chaperone cofactor C Tbc1): tbc1-9 (amino_acid_mutation, Not assayed or wild type, cell growth assay) PMID:23576550; tbc1-11 (amino_acid_mutation, Not assayed or wild type, cell growth assay) PMID:23576550; tbc1-1 (amino_acid_mutation, Not assayed or wild type, cell growth assay) PMID:23576550
- tea2: tea2delta (deletion, cell growth assay) PMID:37787768; tea2delta (deletion, cell growth assay) PMID:11018050
- tef102: tef102+ (wild_type, Overexpression, cell growth assay) PMID:10526238
- tfg3: tfg3delta (deletion, cell growth assay) PMID:18622392; tfg3delta (deletion, cell growth assay) PMID:15616156
- tip1: tip1delta (deletion, cell growth assay) PMID:37787768
- toe1: toe1delta (deletion, cell growth assay) PMID:37787768
- tom7: tom7delta (deletion, cell growth assay) PMID:37787768
- tor1: tor1delta (deletion, cell growth assay) PMID:18235227; tor1delta (deletion, cell growth assay) PMID:24247430; tor1delta (deletion, cell growth assay) PMID:12805221; 2 more
- tor2: tor2-51 (unknown, Not assayed or wild type, cell growth assay) PMID:27165118; tor2-13 (amino_acid_mutation, Not assayed or wild type, cell growth assay) PMID:38051102; tor2-ts6 (amino_acid_mutation, Not assayed or wild type, cell growth assay) PMID:27165118; 4 more
- tpp1: tpp1delta (deletion, cell growth assay) PMID:37787768; tpp1delta (deletion, cell growth assay) PMID:11004189
- tra1: tra1delta (deletion, cell growth assay) PMID:21642955
- trm6: trm6delta (deletion, cell growth assay) PMID:35901126
- trm61: trm61delta (deletion, cell growth assay) PMID:37787768; trm61delta (deletion, cell growth assay) PMID:35901126
- trm8: trm8delta (deletion, cell growth assay) PMID:32841241; trm8delta (deletion, cell growth assay) PMID:38295128
- trx1: trx1delta (deletion, cell growth assay) PMID:18758731
- trz1: trz1-1 (unknown, Not assayed or wild type, cell growth assay) PMID:23928301
- trz2: trz2-1 (amino_acid_mutation, Not assayed or wild type, cell growth assay) PMID:23928301
- tup11: tup11delta (deletion, cell growth assay) PMID:37787768
- ubc4: ubc4-P61S (amino_acid_mutation, Not assayed or wild type, cell growth assay) PMID:21324894
- ubi1: ubi1delta (deletion, cell growth assay) PMID:37787768
- ubi3: ubi3delta (deletion, cell growth assay) PMID:37787768
- ump1: ump1-ts (partial_amino_acid_deletion, Not assayed or wild type, cell growth assay) PMID:39473973; ump1delta (deletion, cell growth assay) PMID:39473973
- ura2: ura2delta (deletion, cell growth assay) PMID:37787768
- ura4: ura4-ts (amino_acid_mutation, Not assayed or wild type, cell growth assay) PMID:10487925
- vas2: vas2-1 (partial_amino_acid_deletion, Not assayed or wild type, cell growth assay) PMID:19624755; vas2delta (deletion, cell growth assay) PMID:37787768; vas2delta (deletion, cell growth assay) PMID:19624755
- vps15: vps15delta (deletion, cell growth assay) PMID:15821139; vps15delta (deletion, cell growth assay) PMID:31941401
- vps35: vps35delta (deletion, cell growth assay) PMID:37787768
- vps38: vps38delta (deletion, cell growth assay) PMID:31941401
- vps45: vps45delta (deletion, cell growth assay) PMID:17287531
- vps66: vps66delta (deletion, cell growth assay) PMID:37787768
- vps901: vps901delta (deletion, cell growth assay) PMID:37787768
- wee1: wee1delta (deletion, cell growth assay) PMID:15821139
- win1: win1delta (deletion, cell growth assay) PMID:15821139
- wis1: wis1-K349R (amino_acid_mutation, Overexpression, cell growth assay) PMID:9718372; wis1delta (deletion, cell growth assay) PMID:15821139; wis1-AAA (amino_acid_mutation, Not assayed or wild type, cell growth assay) PMID:9718372; 1 more
- wis4: wis4delta (deletion, cell growth assay) PMID:15821139
- wsp1: wsp1delta (deletion, cell growth assay) PMID:25451933
- yam8: ehs1-1 (amino_acid_mutation, cell growth assay) PMID:11016847
- ypt2: ypt2-V20N (amino_acid_mutation, Not assayed or wild type, cell growth assay) PMID:8298192
- ypt3: ypt3-i5 (unknown, Not assayed or wild type, cell growth assay) PMID:22848669
- ypt7: ypt7delta (deletion, cell growth assay) PMID:37787768; ypt7delta (deletion, cell growth assay) PMID:15300681
- yta12: yta12delta (deletion, cell growth assay) PMID:37787768
- zfs1: zfs1delta (deletion, cell growth assay) PMID:8534915

Further genes annotated to more specific terms (11):
- cwf10 (GTPase Cwf10)
- gsk3 (serine/threonine protein kinase Gsk3)
- hmt2 (sulfide-quinone oxidoreductase)
- med18 (mediator complex subunit Med18)
- med31 (mediator complex subunit Med31)
- med8 (RNA polymerase II mediator complex subunit Med8)
- ptc1 (serine/threonine protein phosphatase PP2C catalytic subunit Ptc1)
- tcb1 (tricalbin, C2 domain protein (phospholipid binding) ER-plasma membrane tethering protein Tcb1)
- tcb3 (tricalbin)
- tps1 (alpha,alpha-trehalose-phosphate synthase (UDP-forming))
- wos2 (p23 chaperone protein wos2)
